Disease: Holoprosencephaly
Species: Homo sapiens
Database: Comparative Toxicogenomics Database
Identifier: MESH:D016142

Marker or mechanism genes (8):
- SHH (sonic hedgehog signaling molecule): PMID 15107988, 17525797, 23264560, 27585885, 31642701
- SIX3 (SIX homeobox 3): PMID 10369266
- GLI2 (GLI family zinc finger 2): PMID 27585885
- TWSG1 (twisted gastrulation BMP signaling modulator 1): PMID 15013800
- NODAL (nodal growth differentiation factor): PMID 23264560
- GAS1 (growth arrest specific 1): PMID 17525797
- CRIPTO (cripto, EGF-CFC family member): PMID 12073012
- TGIF1 (TGFB induced factor homeobox 1): PMID 16705179
